Organism: Rattus norvegicus
Source: Rat Genome Database disease ontology annotations
Evidence codes: ISO sequence orthology

Genes annotated directly (1):
- Far1 (fatty acyl CoA reductase 1): ISO from ClinVar; ISO from OMIM

Disease: rhizomelic chondrodysplasia punctate type 4
A rhizomelic chondrodysplasia punctate that has material basis in homozygous or compound heterozygous mutation in the FAR1 gene on chromosome 11p15, which is required for the conversion of fatty acyl-CoAs to fatty alcohols, causing reduction or complete loss of FAR1 activity result in peroxisomal FAR1 deficiency.
Identifier: DOID:0081243
Synonyms: FATTY ACYL-COA REDUCTASE 1 DEFICIENCY; Peroxisomal Fatty Acyl-CoA Reductase 1 Disorder; PFCRD
Parent terms: is a rhizomelic chondrodysplasia punctata; is a lipid metabolism disorder
